# AMPK Related Catabolism Deceleration in Glucose Insufficiency

Organism: Homo sapiens
Source: Enrichr library Elsevier Pathway Collection
Set type: genes taking part in a curated pathway
Resource: http://www.transgene.ru/disease-pathways/

Genes (11):
ACACA ULK1 CREB1 HMGCR MLXIPL SREBF1 CRTC2 ATG13 G6PC1 SLC2A4 GCK
